Organism: Drosophila melanogaster
Source: Alliance of Genome Resources curated wild-type expression

Genes expressed here (3):
- Piezo (piezo): (adult stage, in situ reporter) PMID:22343891
- nan (nanchung): (adult stage, in situ reporter) PMID:19874792
- smid (smallminded): (adult stage, in situ reporter) PMID:8788252

Further genes annotated to more specific terms (1):
- Ten-m (Tenascin major)

Structure: haltere sensillum
Any sensillum (FBbt:00007152) that is part of some haltere (FBbt:00004783).
Identifier: FBbt:00004410
Parent terms: is a adult metathoracic sensillum; part of haltere
Child terms with annotated genes: haltere campaniform sensillum (1)
